ESR2 (estrogen receptor 2) (part 2 of 4)
Homo sapiens, UniBind robust binding sites

Method: ChIP-seq peaks with a well-placed motif match, within 1000 bases of a transcription start site; from most of the collection's experiments

Genes with a site, most supported first, continued:
PPP1R13B PPP1R13B-DT AL132712.1 SIVA1 LOC124903398 PACS2 BRF1 MIR4538 MIR4507 MIR4537 NIPA2 CYFIP1 TUBGCP5 UBE3A LCIIAR KLF13 ZNF770 DPH6 DPH6-DT SPRED1 EIF2AK4 SRP14 SRP14-DT RAD51 RAD51-AS1
INO80 OIP5 NUSAP1 RTF1 TTBK2 UBR1 MAPDA LCMT2 B2M PATL2 AC051619.6 BLOC1S6 ENSG00000260170 SQOR LOC124900354 GALK2 COPS2 GABPB1 ENSG00000244879 GABPB1-IT1 AP4E1 MAPK6 MAPK6-DT ATOSA ENSG00000287500
RAB27A PRTG TCF12 ENSG00000285253 TCF12-DT ENSG00000289948 AC084781.1 ADAM10 ENSG00000286897 SLTM BNIP2 ENSG00000259238 ENSG00000259564 TLN2-AS2 RPS27L USP3-AS1 DAPK2 PPIB SPG21 MTFMT SLC51B PDCD7 DPP8 DIS3L DIS3L-AS1
ENSG00000259347 C15orf61 IQCH-AS1 CLN6 ENSG00000260007 FEM1B ENSG00000260657 KIF23 KIF23-AS1 ENSG00000245750 LRRC49 LARP6 PARP6 AC023300.1 ENSG00000275527 CLK3 AC100835.1 FAM219B PRMT2IP MAN2C1 ENSG00000260274 SIN3A PTPN9 SNX33 UBE2Q2
RCN2 TBC1D2B SH2D7 IREB2 ST20-MTHFS ENSG00000259642 ENSG00000288604 ZFAND6 FAH ARNT2 RPS17 ENSG00000278013 ENSG00000284803 WHAMM UBE2Q2P1 LINC00933 PDE8A ABHD2 AC013565.3 POLG POLG-DT POLGARF TICRR AP3S2 NGRN
ENSG00000275674 IQGAP1 CRTC3 UNC45A HDDC3 RCCD1 ENSG00000258384 ENSG00000288872 MCTP2 NR2F2 MIR1469 AC022523.1 LRRK1 ALDH1A3-AS1 SNRPA1 SNRPA1-DT TARS3 LUC7L RAB11FIP3 AL023881.1 MCRIP2 GNG13 TPSP2 JPT2 GFER
ZNF598 MLST8 PGP ABCA17P ATP6V0C PRSS27 SRRM2-AS1 ZNF174 ZSCAN32 TFAP4 MGRN1 NUDT16L1 ENSG00000260350 AC010333.3 PDXDC1 ITPRIPL2 ENSG00000261427 AC005632.6 UBFD1 EARS2 PALB2 DCTN5 LINC01567 SULT1A2 TBC1D10B
SEPHS2 RUSF1 RUSF1-DT ENSG00000260724 LONP2 SIAH1 N4BP1 ENSG00000289119 BRD7 AC007493.2 CYLD CYLD-AS1 MIR3181 CHD9 MMP2 SLC6A2 OGFOD1 NUDT21 HERPUD1 CETP RSPRY1 PSME3IP1 ARL2BP KIFC3 GOT2
ENSG00000245768 PPIAP48 ENSG00000260650 CMTM4 NAE1 RRAD CIAO2B CES2 CBFB RIPOR1 ACD PARD6A NUTF2 CENPT EDC4 DUS2 DDX28 SLC7A6 NIP7 COG8 WWP2 EXOSC6 ENSG00000279569 MTSS2 AC010547.2
PHLPP2 AC009097.4 IST1 DHX38 TXNL4B PSMD7 PSMD7-DT LDHD GABARAPL2 KARS1 ENSG00000166848 DYNLRB2 ENSG00000259867 CMIP USP10 COX4I1 EMC8 MAP1LC3B KLHDC4 ENSG00000260498 ZC3H18 ENSG00000289151 ZNF778 ZNF778-DT ANKRD11
ENSG00000197912 DPEP1 SPATA2L ZNF276 FANCA DEF8 GEMIN4 DBIL5P CRK PITPNA SLC43A2 RILP PRPF8 AC130343.2 MIR22HG METTL16 PAFAH1B1 P2RX5 P2RX5-TAX1BP3 ZZEF1 CYB5D2 MINK1 RNF167 SLC25A11 KIF1C
ZNF594 ZNF594-DT SLC16A13 EIF5A ACAP1 PLSCR3 ZBTB4 EIF4A1 ENSG00000264772 MPDU1 MPDU1-AS1 FXR2 KDM6B VAMP2 ENSG00000263620 AURKB TMEM238L MIR548H3 CDRT8 PMP22 ENSG00000251537 AC005324.5 TTC19 ZSWIM7 AC020558.1
RAI1 LGALS9C AKAP10 SPECC1 ENSG00000233098 CCDC144NL USP22 MAP2K3 AC129926.2 TBC1D3P5 POLDIP2 VMA12 ENSG00000258924 SUPT6H SDF2 AC010761.5 FLOT2 AC024267.6 ABHD15 SSH2 EFCAB5 MIR193A AC003101.2 COPRS ZNF207
MIR632 ENSG00000266718 TMEM132E TMEM132E-DT CCT6B ZNF830 LIG3 NLE1 PEX12 TAF15 AC243829.2 GGNBP2 DHRS11 EPOP PIP4K2B LASP1 PNMT ENSG00000265799 RARA ENSG00000287644 IGFBP4 KRT36 KRT15 EIF1 KLHL11
ACLY CAVIN1 COASY RPL27 VAT1 MPP2 NAGS HROB ASB16 ENSG00000288877 KIF18B ENSG00000267334 NMT1 DCAKD ACBD4 ENSG00000267446 AC068234.3 ATP5MC1 SNF8 ENSG00000289021 ZNF652 ZNF652-AS1 FAM117A KAT7 ITGA3
PICART1 XYLT2 LRRC59 ENSG00000253102 NME2 MBTD1 UTP18 TRIM25 AC015912.3 MRPS23 DYNLL2 DYNLL2-DT GDPD1 RNU6-450P TBC1D3P1-DHX40P1 LOC105371848 APPBP2 ENSG00000259349 BRIP1 INTS2 MED13 ENSG00000289293 TLK2 CYB561 CCDC47
DDX42 SMARCD2 ERN1 ENSG00000289957 TEX2 ENSG00000265031 DDX5 CEP112 HELZ PSMD12 PITPNC1 BPTF CDC42EP4 ENSG00000266036 USH1G OTOP2 MRPL58 ATP5PD KCTD2 SLC16A5 MRPS7 GGA3 MIF4GD MIF4GD-DT GRB2
MIR3678 CASKIN2 GALK1 AC087289.5 TRIM65 AC087289.2 UBALD2 RHBDF2 SEPTIN9-DT LINC01993 USP36 ENGASE AC100791.3 CCDC40 TBC1D16 RNF213 ENDOV RNF213-AS1 RPTOR ENSG00000289764 CHMP6 BAIAP2 SLC38A10 ENSG00000185168 CCDC137
OXLD1 HGS ARL16 SLC25A10 P4HB ARHGDIA MAFG MILIP RFNG FASN CCDC57 SLC16A3 WDR45B METRNL TYMS ENSG00000176912 AP001178.1 NDC80 METTL4 LPIN2 LINC00667 ENSG00000264575 AP001496.2 LOC124900409 RAB12
TWSG1 TWSG1-DT AP001033.3 VAPA AP005271.1 NAPG AP005120.1 MPPE1 AP001269.4 SPIRE1 PTPN2 RNMT MIMS1 ROCK1 GREB1L ESCO1 AC106037.3 ABHD3 CABLES1 RMC1 NPC1 OSBPL1A IMPACT SS18 RNF138
ENSG00000265008 DTNA ENSG00000289867 ARK2N DYM-AS1 AC027097.2 PMAIP1 AC090409.1 BCL2 CTDP1 CTDP1-DT AC068473.5 BSG ARID3A RNU6-2 CNN2 SBNO2 ENSG00000288704 CIRBP DAZAP1 RPS15 C19orf25 TCF3 KLF16 AC012615.1
AC012615.5 MKNK2 AP3D1 PLEKHJ1 SF3A2 MIR6789 LMNB2 SGTA ZNF555 ZNF77 NCLN NFIC TJP3 DAPK3 PIAS4 ZBTB7A SH3GL1 CHAF1A HDGFL2 DPP9 MIR7-3HG MIR7-3 FEM1A AC005523.1 TICAM1
PLIN3 SAFB2 SAFB GTF2F1 ENSG00000214347 MIR6790 TRIP10 PNPLA6 CLEC4M SNAPC2 ELAVL1 ENSG00000289255 ENSG00000167774 RPS28 NDUFA7 RAB11B MIR4999 RAB11B-AS1 ENSG00000283108 FBXL12 S1PR2 MRPL4 SLC44A2 DNM2 MIR638
YIPF2 TIMM29 SMARCA4 KANK2 ACP5 ZNF627 ZNF823 ZNF700 ENSG00000267179 ZNF433-AS1 ZNF433 ENSG00000214189 ENSG00000290812 ZNF20 LOC100289333 ZNF44 ZNF799 ENSG00000268744 TRIR CALR RFX1 AC022098.4 ADGRL1-AS1 AC011509.1 AC011509.2
PKN1 SYDE1 BRD4 LOC124904643 AKAP8 AC005785.1 PGLYRP2 CYP4F12 ENSG00000288618 CYP4F11 RAB8A AP1M1 AC020911.3 C19orf44 CALR3 CHERP AC008764.6 SLC35E1 LOC105372295 NR2F6 MAP1S PGPEP1 CRTC1 GDF1 CERS1
HOMER3 ENSG00000269019 SUGP2 ARMC6 ENSG00000288837 NR2C2AP SUGP1 MAU2 TSSK6 NDUFA13 ENSG00000258674 ZNF682 ZNF90 ZNF486 ZNF724 ZNF91 LOC105372348 ENSG00000267623 UQCRFS1 UQCRFS1-DT C19orf12 ENSG00000289030 ANKRD27 RGS9BP ENSG00000267714
GARRE1 ZNF302 SCGB2B2 ENSG00000279329 ZNF792 GRAMD1A ENSG00000269303 HPN FXYD5 LINC01531 DMKN RBM42 U2AF1L4 ENSG00000188223 PSENEN ENSG00000267120 LINC00665 ZFP82 ZNF461 ZNF790 ZNF345 ENSG00000291239 RN7SL566P ZNF780B MAP3K10
SERTAD3 SERTAD3-AS1 EGLN2 TGFB1 ENSG00000255730 PCAT19 ATP1A3 ENSG00000285505 ZNF574 ENSG00000289115 GSK3A ENSG00000279539 ERF ENSG00000268643 PSG6 ZNF224 ZNF180 ENSG00000236807 LOC124900431 GEMIN7 PPP1R37 ENSG00000267348 CKM PPP1R13L POLR1G
SIX5 ENSG00000267395 DMPK CALM3 PPP5D1P AC008635.1 CCDC9 AC008532.1 BICRA AC010519.1 BICRA-AS2 ZNF114 ENSG00000268186 PPP1R15A PRR12 SCAF1 PRMT1 MED25 IL4I1 ATF5 NUP62 VRK3 ZNF473 CLEC11A AC011473.1
ETFB AC008750.5 ZNF350 ZNF320 ZNF331 RPS9 PPP1R12C PTPRH PPP6R1 BRSK1 RPL28 UBE2S ZNF581 EPN1 AC008735.2 ZFP28 ZFP28-DT ZNF470 ZNF470-DT ZNF71 ZIM2-AS1 ZNF264 ZNF416 ZNF530 ZNF134
ZNF551 ENSG00000269026 ZNF586 ZNF587 ZNF418 ZNF274 ZNF544 ENSG00000283515 UBE2M SH3YL1 ACP1 TRAPPC12 RNASEH1 RNASEH1-DT ENSG00000286905 MBOAT2 ENSG00000290023 ITGB1BP1 CPSF3 AC104794.3 HPCAL1 PDIA6 ROCK2 WDR35 WDR35-DT
KLHL29 ITSN2 CENPO PTRHD1 DNAJC27 DNAJC27-AS1 ASXL2 AGBL5-AS1 KHK TRIM54 PPM1G NRBP1 YPEL5 LCLAT1 SPAST CRIM1 HEATR5B GPATCH11 LINC02613 SRSF7 PPM1B ENSG00000273106 ENSG00000285542 SOCS5 ENSG00000222005
ENSG00000239332 AC073283.1 CALM2 MSH2 MSH6 FBXO11 FOXN2 LOC105374593 PPP1R21 ENSG00000272663 FSHR AC068725.1 PSME4 ACYP2 ENSG00000289065 SPTBN1 CCDC88A PPP4R3B-DT PPP4R3B SANBR USP34 ENSG00000290118 AFTPH ENSG00000260101 MIR4434
RAB1A AAK1 GMCL1 PCBP1 PCBP1-AS1 ZNF638 RAB11FIP5 AC010913.1 MOB1A DOK1 LOXL3 SUCLG1 ENSG00000289076 USP39 MRPL35 RNF103 ENSG00000266931 ANAPC1P2 AQP7B PROM2 TMEM127 CIAO1 LOC105373496 SEMA4C COX5B
ACTR1B LOC124900516 VWA3B UNC50 COA5 PDCL3 NPAS2 NCK2 SEPTIN10 SOWAHC MALL ANAPC1 TMEM87B AC093675.1 SLC20A1 PAX8-AS1 SLC35F5 CCDC93 ENSG00000279227 STEAP3 PTPN4 EPB41L5 TMEM185B CLASP1 NIFK-AS1
LINC01823 BIN1 AC068282.2 SFT2D3 SAP130 PLEKHB2 NCKAP5-AS2 ZRANB3 ACVR2A CACNB4 FMNL2 NR4A2 PSMD14 PSMD14-DT GALNT3 TTC21B CERS6 PPIG ENSG00000213160 MAP3K20 CDCA7 SP3 OLA1 WIPF1 LNPK
MTX2 HNRNPA3 AC079305.3 MIR4444-1 RBM45 OSBPL6 PRKRA PJVK CWC22 ITPRID2 ENSG00000260742 ZC3H15 GULP1 MARS2 SATB2 SATB2-AS1 C2orf69 LOC101927687 SPATS2L BZW1 BZW1-AS1 CLK1 BMPR2 ICA1L CYP20A1
ENSG00000289294 ABI2 AC080075.1 IDH1 IDH1-AS1 PIKFYVE ENSG00000289002 MARCHF4 LOC124907978 RUFY4 DNAJB2 SPEG CHPF TMEM198 INHA OBSL1 MFF MFF-DT PSMD1 LINC00471 ALPP USP40 AC097713.1 SH3BP4 HDAC4
HDAC4-AS1 MAB21L4 HDLBP ENSG00000215023 ENSG00000235151 NRSN2 TRIB3 RBCK1 PSMF1 AL110114.1 LOC105372502 NOP56 MIR1292 PCED1A VPS16 MRPS26 UBOX5 FASTKD5 LZTS3 ENSG00000289183 ITPA ENSG00000289494 DNAAF9 ENSG00000288577 ATRN
MAVS RNF24 SMOX PRNP PCNA CDS2 TMX4 ENSG00000229766 DSTN SNX5 MGME1 KAT14 PET117 ZNF133 XRN2 AL117332.1 NXT1 ENSG00000234832 AL121894.2 CST1 ENTPD6 ABHD12 GINS1 ENSG00000289875 XKR7
POFUT1 PLAGL2 ASXL1 NOL4L SNTA1 CBFA2T2 NECAB3 AL121906.1 E2F1 ITCH ENSG00000289720 ACSS2 ERGIC3 CPNE1 RBM12 ROMO1 NFS1 MYL9 NDRG3 MROH8 RPN2 BLCAP SNHG11 RALGAPB ACTR5
DHX35 ENSG00000261431 AL023803.3 SRSF6 ENSG00000288000 RNU6ATAC38P DNTTIP1 WFDC3 ZNF335 SLC12A5 SLC12A5-AS1 ENSG00000234967 AL357558.3 AL035106.1 ARFGEF2 SPATA2 PEDS1-UBE2V1 PEDS1 CEBPB ADNP ADNP-AS1 DPM1 MOCS3 NFATC2 RTF2
RAE1 STX16 STX16-NPEPL1 GNAS NELFCD ENSG00000285091 PRELID3B AL035250.1 CDH4 TAF4 LOC105372705 SS18L1 AL499627.2 OGFR DIDO1 YTHDF1 BIRC7 STMN3 ARFRP1 ZGPAT ENSG00000273154 PCMTD2 NRIP1 AJ009632.2 AP000477.2
APP MAP3K7CL SOD1 ENSG00000234509 EVA1C CFAP298 CFAP298-TCP10L PAXBP1 IFNAR1 ENSG00000289238 IFNGR2 ENSG00000237945 SLC5A3 MRPS6 ENSG00000272657 DYRK1A AP001437.1 AP001437.2 ERG PRDM15 ZNF295-AS1 ENSG00000289322 SLC37A1 NDUFV3 HSF2BP
RRP1B AGPAT3 TRAPPC10 PFKL CFAP410 AP001062.2 ENSG00000289144 UBE2G2 ENSG00000236519 PCBP3 C21orf58 PCNT TANGO2 DGCR8 MED15 LINC01637 LRRC74B ENSG00000206145 ENSG00000290799 ENSG00000253794 PRAMENP ENSG00000253823 IGLV2-33 ENSG00000253913 ZDHHC8BP
ENSG00000234928 ENSG00000224277 CABIN1 LRP5L LINC01638 LOC105372980 ENSG00000276675 RHBDD3 EWSR1 MTMR3 GAL3ST1 MIR3200 Z82196.1 RASD2 APOL1 MYH9 MYH9-DT IFT27 CARD10 SUN2 DNAL4 LOC124905119 ATF4 SREBF2 MIR378I
A4GALT ARFGAP3 RTL6 KIAA0930 ATXN10 ENSG00000182257 AL121672.3 TBC1D22A BRD1 BX539320.1 PIM3 TRABD SELENOO TRABD-AS1 SYCE3 ENSG00000144455 SETD5 THUMPD3-AS1 TADA3 ARPC4 ARPC4-TTLL3 RPUSD3 BRK1 IRAK2 ENSG00000288969
PPARG RAF1 ENSG00000290072 CHCHD4 TMEM43 NR2C2 FGD5-AS1 CAPN7 COL6A4P1 KCNH8 NKIRAS1 TOP2B RBMS3 RBMS3-AS3 CMTM7 CRTAP UBP1 STAC GOLGA4 ACAA1 GORASP1 TTC21A RPL14 ZNF619 CTNNB1
SEC22C NKTR HIGD1A ENSG00000280571 ABHD5 AC006058.3 TMEM42 MIR564 LTF ELP6 COL7A1 UQCRC1 P4HTM LOC124909376 DALRD3 NDUFAF3 MIR425 MIR191 CCDC71 RHOA TCTA ENSG00000290318 NICN1 ENSG00000283189 RNF123
MST1 IP6K1 MST1R AC105935.1 GNAI2 MAPKAPK3 RBM15B RAD54L2 DUSP7 NISCH GNL3 PBRM1 PRKCD AC092059.1 SLMAP FLNB RPP14 HTD2 PXK KCTD6 AC116036.2 CFAP20DC ENSG00000243295 PTPRG THOC7
ATXN7 SCAANT1 PSMD6 UBA3 ARL6IP5 UBE2Q2P9 ARL6 CRYBG3 ENSG00000282527 RIOX2 AC026100.1 CEP97 CBLB ENSG00000288848 LINC01990 CD47 IGSF11 KPNA1 LOC107984000 HEG1 RNA5SP137 SLC41A3 LOC124909425 ZXDC TXNRD3
ENSG00000289641 ENSG00000290035 AC133681.1 LINC02016 TPRA1 NUDT16L2P NUDT16-DT SLCO2A1 DBR1 RNF7 ENSG00000285558 TM4SF1 ENSG00000244541 GMPS ENSG00000240875 LINC02029 AC007849.1 LRRC34 LRRIQ4 PHC3 PRKCI SKIL FNDC3B TBL1XR1 KLHL24
DVL3 AP2M1 CAMK2N2 PSMD2 CLCN2 POLR2H MAGEF1 LOC107986163 ETV5-AS1 OSTN-AS1 OPA1 EEF1A1P23 LINC02026 ATP13A3 ENSG00000233058 ENSG00000231770 ACAP2 PPP1R2 AC069213.1 TFRC UBXN7 UBXN7-AS1 ENSG00000289828 ZNF718 ZNF721
ABCA11P ATP5ME MYL5 PCGF3 ENSG00000289983 MAEA UVSSA LETM1 RNF4 FAM193A SH3BP2 ADD1 DOK7 STX18 STX18-AS1 TADA2B SORCS2 LOC389199 AFAP1 ABLIM2 FAM86KP SLC2A9-AS1 WDR1 FBXL5 TAPT1
TAPT1-AS1 LCORL ENSG00000250039 ADGRA3 DHX15 PI4K2B SMIM20 RBPJ RELL1 FAM114A1 MIR574 UGDH UGDH-AS1 LINC02265 GUF1 ATP10D ENSG00000286294 TEC DCUN1D4 ENSG00000287534 TMEM165 SRD5A3-AS1 CLOCK ENSG00000272969 SRP72
ENSG00000289393 POLR2B NOA1 IGFBP7 IGFBP7-AS1 AC111197.1 LINC02380 COX18 SEPTIN11 ENSG00000289586 CNOT6L BMP2K HNRNPD ENSG00000272677 LIN54 COQ2 NUDT9 ABCG2 HERC3 RAP1GDS1 ENSG00000214559 ENSG00000289532 EIF4E AC019131.1 ADH5
LOC100507053 DNAJB14 UBE2D3 TET2 PPA2 SEC24B SEC24B-AS1 MCUB PRDM5 ANXA5 AC097462.3 LINC02466 LINC02465 NOCT ENSG00000290022 SCOC USP38 USP38-DT SMARCA5 ENSG00000245112 ANAPC10 ABCE1 ENSG00000285713 OTUD4 AC097372.1
FBXW7 PDGFC ETFDH C4orf46 HMGB2 ENSG00000288728 SPCS3 SPCS3-AS1 ENSG00000289149 WWC2 WWC2-AS2 IRF2 AC099343.2 CYP4V2 FLJ38576 RNA5SP174 BRD9 TRIP13 MRPL36 NDUFS6 RN7SKP73 MED10 ENSG00000287031 NSUN2 SRD5A1
MTRR FASTKD3 MARCHF6 MARCHF6-DT ANKRD33B ENSG00000279979 DAP DAP-DT DNAH5 OTULINL OTULIN OTULIN-DT ANKH ENSG00000272057 ZNF622 ENSG00000289112 RETREG1 MYO10 C5orf22 DROSHA MTMR12 ZFR SUB1 NPR3 AMACR
ENSG00000289791 NUP155 WDR70 EGFLAM-AS5 RICTOR ENSG00000289196 PTGER4 FBXO4 NIM1K PAIP1 PELO ITGA1 PELO-AS1 FST SNX18 MAP3K1 MIER3 PLK2 NDUFB4P2 ERCC8 NDUFAF2 RNF180 TRIM23 AC025442.1 ENSG00000248884
LOC124900198 CENPH ENSG00000280187 KGD4 TMEM171 BTF3 ENSG00000272525 FAM169A GCNT4 ANKDD1B TBCA ARSB TENT2 MSH3 DHFR RPS23 EDIL3 EDIL3-DT ENSG00000250156 CETN3 CETN3-AS1 CAST RGMB RGMB-AS1 CAMK4
STARD4 STARD4-AS1 LOC105379130 TICAM2 ENSG00000249249 TMED7 TMED7-TICAM2 PRR16 PPIC ENSG00000249996 SLC12A2 SLC12A2-DT HINT1 CDC42SE2 RAPGEF6 KIF3A SHROOM1 SKP1 SAR1B SEC24A KDM3B ETF1 ENSG00000289155 MATR3 PURA
APBB3 SLC35A4 DIAPH1 KCTD16 GRPEL2 ENSG00000285736 PPARGC1B RPS14 SYNPO TNIP1 ENSG00000289970 ATOX1 ENSG00000253921 GLRA1 MIR3141 HAVCR2 LINC02159 ENSG00000253660 DUSP1 LINC01411 FGFR4 RAB24 PRELID1 MXD3 PRR7
ENSG00000246334 ZNF354B ZFP2 HNRNPH1 MAML1 SQSTM1 MAPK9 MAPK9-DT MGAT1 LINC00847 HEIH RACK1 SNORD95 ENSG00000233937 TRIM52 ENSG00000248275 DUSP22 ENSG00000287265 EXOC2 ENSG00000271727 WRNIP1 MIR4645 SERPINB9 RIPK1 ENSG00000272277
BPHL TUBB2A PSMG4 PXDC1 ENSG00000270504 ECI2 ECI2-DT AL136309.4 FARS2 LYRM4 SSR1 DSP DSP-AS1 SLC35B3 ENSG00000285219 ENSG00000181355 TFAP2A-AS2 TFAP2A SMIM13 HIVEP1 NOL7 ENSG00000261071 CD83 MYLIP ATXN1
ENSG00000289863 RNF144B MBOAT1 ENSG00000227803 E2F3 LOC105374971 MRS2 C6orf62 ENSG00000288851 CARMIL1 HMGN4 H2BC12 H2AC12 ENSG00000290009 ZNF391 ZSCAN26 ENSG00000276302 ENSG00000287279 ENSG00000224157 TRIM27 HLA-H ENSG00000230521 POLR1H POLR1HASP ENSG00000278773
TRIM26 HLA-L TRIM39 HCG18 HLA-E LINC02569 DHX16 ENSG00000229836 MICA ENSG00000288587 HCP5 ENSG00000233902 APOM BAG6 VARS1 SNORD48 SNHG32 ATF6B LINC03219 ENSG00000289559 BRD2 SLC39A7 RXRB PFDN6 WDR46
TAPBP DAXX KIFC1 UQCC2 HMGA1 SNRPC ANKS1A RPL10A TEAD3 SRPK1 MAPK14 BRPF3 ENSG00000246982 MTCH1 PIM1 RNF8 CMTR1 BTBD9 NFYA FOXP4 FOXP4-AS1 FRS3 CCND3 TAF8 TRERF1
PEX39 PEX6 KLHDC3 MEA1 MRPL2 KLC4 SRF ZNF318 ENSG00000287055 DLK2 XPO5 POLH MAD2L1BP GTPBP2 VEGFA AL136131.3 AL157371.1 LINC02537 LOC124901321 ENSG00000231881 TMEM63B MRPL14 HSP90AB1 SLC35B2 CDC5L
SUPT3H RUNX2 CD2AP ENSG00000270761 MCM3 FBXO9 LOC128031835 ELOVL5 GCLC-AS1 LRRC1 LRRC1-DT DST ENSG00000231441 PTP4A1 AL135905.1 LOC128125822 PHF3 LMBRD1 SMAP1 LINC00472 KHDC1 EEF1A1 COL12A1 LOC100652960 ENSG00000213204
CFAP206 SLC35A1 CD164 AL359711.2 MICAL1 AL589684.1 LOC124901391 TPD52L1 HINT3 ENSG00000287731 EPB41L2 LINC01013 HEBP2 ENSG00000215878 LTV1 OPRM1 AL355297.2 MIR4466 ZDHHC14 AL117344.2 SNX9 WTAP IGF2R RN7SL366P CEP43
Z94721.1 ENSG00000272980 Z94721.3 ENSG00000289838 ERMARD DYNLT2 FAM120B PSMB1 DNAAF5 PRKAR1B COX19 AC091729.2 CHLSN NUDT1 MRM2 ENSG00000286192 EIF3B CHST12 TTYH3 TNRC18 ENSG00000290091 MIR589 DAGLB KDELR2 ZDHHC4
ZNF316 ZNF12 ENSG00000290835 COXFA4 AC007029.1 ARL4A ANKMY2 BZW2 POLR1F MALSU1 IGF2BP3 PALS2 CYCS ENSG00000234336 CPVL ENSG00000237065 SCRN1 ENSG00000227014 PLEKHA8 GGCT GHRHR LSM5 FKBP9 HERPUD2 HERPUD2-AS1
MATCAP2 ANLN COA1 URGCP URGCP-MRPS24 DBNL ENSG00000288746 NUDCD3 DDX56 TMED4 AC004938.2 OGDH TNS3 PKD1L1 UPP1 SEC61G SEC61G-DT MRPS17 CCT6A PSPH ENSG00000287699 ERV3-1 ZNF92 TMEM248 SBDS
BAZ1B TBL2 CLDN4 RCC1L PMS2P3 HIP1 RHBDD2 STYXL1 MDH2 HSPB1 YWHAG GSAP DMTF1 DMTF1-AS1 DBF4 SLC25A40 SRI FAM133B CDK6-AS1 PON3 ENSG00000290101 SEM1 TRRAP ARPC1B ATP5MF
ATP5MF-PTCD1 ZNF394 ZKSCAN5 ZNF655 ENSG00000272647 ZSCAN25 TRIM4 ZNF3 MCM7 AP4M1 PPP1R35 PPP1R35-AS1 AC092849.2 SPACDR TSC22D4 ENSG00000289760 LRCH4 FBXO24 GNB2 GIGYF1 SRRT AP1S1 PLOD3 MYL10 CUX1
FBXL13 ARMC10 PSMC2 EFCAB10-AS1 SYPL1 DLD DNAJB9 THAP5 TES CAV2 CAV2-DT FAM3C CADPS2 ZNF800 CALU ATP6V1F FLNC-AS1 NRF1 AC078846.1 LOC105375501 ENSG00000290319 UBE2H ENSG00000244036 MKLN1 MKLN1-AS
CYREN AC083862.3 WDR91 NUP205 STMP1 KIAA1549 ZC3HAV1L LUC7L2 TBXAS1 HIPK2 KDM7A ADCK2 NDUFB2 NDUFB2-AS1 BRAF DENND11 TRBV7-9 TCAF1 CUL1 AC005229.4 EZH2 PDIA4 ZNF398 ZNF282 ZNF767P
CDK5 FASTK AGAP3 RHEB ENSG00000239911 GALNT11 PAXIP1 PAXIP1-DT RBM33 RBM33-DT AC009403.2 CLN8 KBTBD11-OT1 ENSG00000233531 XKR6 FAM167A ENSG00000227203 LONRF1 ENSG00000277466 PPP3CC SORBS3 PDLIM2 ENSG00000253125 PEBP4-AS1 TNFRSF10B-AS1
TNFRSF10A TNFRSF10A-DT MIR6876 ZNF395 DUSP4 MAK16 AC124067.4 ERLIN2 LOC102723701 PLPBP BAG4 LSM1 NSD3 AC087623.2 TACC1 PLEKHA2 ADAM9 TM2D2 KAT6A AP3M2 AC103724.3 IKBKB IKBKB-DT HGSNAT UBE2V2
PCMTD1 ENSG00000228801 RB1CC1 ENSG00000288818 RGS20 LYPLA1 MRPL15 LYN BPNT2 NSMAF CYP7B1 AC104232.3 RRS1 RRS1-DT ENSG00000285655 MYBL1 SGK3 ENSG00000245910 LOC100288001 STAU2 ENSG00000253273 TMEM70 SNX16 LINC02235 ENSG00000254380
RMDN1 CPNE3 NBN NDUFAF6 CCNE2 PLEKHF2 NIPAL2 COX6C AC105328.1 PABPC1 ENSG00000253395 ZNF706 LINC02845 AZIN1 ENSG00000253320 ENSG00000289653 SLC25A32 DCAF13 OXR1 ENSG00000253582 EXT1 SAMD12 ENSG00000281641 SNTB1 TBC1D31
SACK1A-AS1 C8orf76 CASC11 PVT1 MIR1208 PHF20L1 MIR7848 NDRG1 ENSG00000261220 AC083843.2 ENSG00000289405 ENSG00000280326 PTP4A3 ZFP41 ENSG00000264668 MINCR GSDMD LOC100310756 EEF1D TIGD5 GFUS ZNF623 MIR4664 SCRIB GPAA1
MROH1 PPP1R16A ZNF251 ZNF517 COMMD5 ZNF16 ZNF252P-AS1 ZNF252P C8orf33 ERMP1 BNC2 SAXO1 RRAGA LINC01239 IFT74 IFT74-AS1 DNAJA1 B4GALT1 B4GALT1-AS1 SIGMAR1 LOC730098 AL162231.2 ENSG00000261215 RUSC2 NPR2
RECK CLTA GRHPR FRG1HP RNA5SP283 LINC01410 AL512625.3 FXN ENSG00000285130 PTAR1 MAMDC2 ENSG00000289159 CEMIP2 LOC101927358 C9orf40 ENSG00000203321 TLE1 FRMD3 UBQLN1 UBQLN1-AS1 KIF27 QNG1 AGTPBP1 NAA35 TUT7
ENSG00000289459 CKS2 MIR3153 SECISBP2 AUH CENPP NOL8 IPPK BICD2 CARD19 LOC101927993 NINJ1 PHF2 MIRLET7A1HG FBP1 AL133477.3 MSANTD3 RAD23B KLF4 ENSG00000289987 RPL31P43 TMEM245 PALM2AKAP2 TXN ECPAS
ATP6V1G1 TMEM268 PHF19 RC3H2 PSMB7 ADGRD2 OLFML2A RPL35 ARPC5L HSPA5 HSPA5-DT GAPVD1 MVB12B ZBTB43 ZBTB34 SLC2A8 NIBAN2 ENG CIZ1 GOLGA2 SWI5 GLE1 SET NUP188 DOLK
DOLPP1 AL592211.2 PTPA AL353803.5 FNBP1 FUBP3 PRRC2B SETX MED22 RPL7A SNORD24 STKLD1 VAV2 COL5A1 CAMSAP1 UBAC1 TMEM250 PMPCA ENTR1 SEC16A C9orf163 NOTCH1 NALT1 MIR4674 PHPT1
ENSG00000288873 TRAF2 MIR4479 FBXW5 TMEM203 NDOR1 TUBB4B NELFB ENSG00000228572 GTPBP6 ENSG00000169084 ZBED1 CD99 PNPLA4 TBL1X WWC3 TMSB4X RAB9A CLTRN ENSG00000285602 CA5BP1 RBBP7 SH3KBP1 MBTPS2 KLHL15
GK KDM6A CDK16 SLC35A2 PLP2 KDM5C UBQLN2 ENSG00000270446 LOC100420247 PLS3 PLS3-AS1 LAMP2 ENSG00000276205 LINC02243 SLC9A6 FMR1 FMR1-AS1 ENSG00000274086 DNASE1L1 TAFAZZIN DKC1 DUX4L18 NOC2L PLEKHN1 PERM1
CCNL2 MRPL20-AS1 VWA1 ATAD3A ENSG00000274481 MIB2 AL691432.2 GABRD PRKCZ PRKCZ-DT MORN1 RER1 AL139246.1 PANK4 TNFRSF14 ENSG00000238164 GFOD3P KCNAB2 NOL9 PHF13 THAP3 DNAJC11 CAMTA1 ENSG00000237436 PER3
TNFRSF9 ENSG00000270330 RERE GPR157 MIR34AHG LNCTAM34A H6PD CENPS CENPS-CORT AL139424.1 DFFA PEX14 TARDBP EXOSC10 ENSG00000230337 MTOR FBXO2 FBXO44 CLCN6 MTHFR NPPB RNU5E-4P RPL10P17 LOC124900427 VPS13D
DHRS3 AC254633.1 ENSG00000288927 PRDM2 TMEM51 TMEM51-AS1 EFHD2 LOC124903852 CELA2B AGMAT ENSG00000237301 FBLIM1 AL355994.3 HSPB7 CLCNKB EPHA2 ENSG00000227959 FBXO42 SZRD1 CROCCP3 SDHB ENSG00000290096 ARHGEF10L KLHDC7A PAX7
ALDH4A1 AL137127.1 UBR4 EMC1-AS1 HTR6 TMCO4 OTUD3 CDA PINK1 MIR6084 DDOST HP1BP3 EIF4G3 AL031005.2 RAP1GAP USP48 LINC00339 LINC01635 ENSG00000289694 KDM1A TEX46 LUZP1 ENSG00000289014 ASAP3 ENSG00000229239
RPL11 ELOA PITHD1 ELOA-AS1 GALE CLIC4 AL445471.2 MIR4425 TMEM50A RHCE MACO1 LDLRAP1 PAQR7 ZNF593 UBXN11 DHDDS HMGN2 ARID1A GPN2 NUDC MAP3K6 GPR3 WASF2 FAM76A AL020997.5
STX12 AL020997.2 RPA2 XKR8 AL512288.1 EYA3 DNAJC8 MED18 PHACTR4 RCC1 SNHG3 TRNAU1AP SNORA44 OPRD1 TMEM200B RN7SL371P TINAGL1 TMEM39B AL445248.1 KPNA6 EIF3I TMEM234 BSDC1 TSLIG1 RBBP4
ZNF362 AL513327.1 PHC2 SMIM12 ZMYM4 NCDN KIAA0319L AGO1 ADPRS TRAPPC3 MAP7D1 THRAP3 MNMIP1 MEAF6 SF3A3 AKIRIN1 TRIT1 ZMPSTE24 ENSG00000259943 CITED4 CTPS1 LOC128125817 EBNA1BP2 CFAP57 MIR6733
AL139289.3 ELOVL1 ENSG00000288772 MED8 SZT2 CCDC24 ERI3 RNU5E-6P EIF2B3 ZSWIM5 MMACHC CCDC163 NASP ENSG00000289407 TMEM69 POMGNT1 RAD54L ENSG00000291138 KNCN EFCAB14 FOXD2 RNU6-1281P OSBPL9 GPX7 ENSG00000227644
LRRC42 MRPL37 CYB5R5 PARS2 ENSG00000237453 PLPP3 DAB1-AS1 MYSM1 JUN ENSG00000237352 AL592431.2 DOCK7 DOCK7-DT PGM1 AK4 LEPR LEPROT RN7SL538P LRRC40 SRSF11 ANKRD13C ANKRD13C-DT ZRANB2 ZRANB2-DT ACADM
ENSG00000230863 ZZZ3 USP33 MIGA1 RNA5SP21 FUBP1 TTLL7 SAMD13 ENSG00000289881 SYDE2 CCN1 COL24A1 SH3GLB1 CLCA4-AS1 HS2ST1 LINC01140 LMO4 GTF2B LRRC8B AL596214.1 LRRC8C LRRC8C-DT ENSG00000271949 LRRC8D ENSG00000272931
RPAP2 GLMN RPL5 DIPK1A ENSG00000289544 MTF2 TMED5 CCDC18 DR1 ENSG00000223745 DNTTIP2 CNN3 ENSG00000235501 RWDD3 RWDD3-DT PTBP2 ENSG00000288810 PALMD SLC35A3 AC118553.1 ENSG00000283761 CLCC1 SORT1 PSMA5 ATXN7L2
